diseases in twins
Homo sapiens, Harmonizome dataset GAD Gene-Disease Associations

Set type: disease
Association: gene-disease associations curated from genetic association studies
Measurement: genetic association by data aggregation from genome-wide association and other genetic association studies

Genes (7):
- GABRA2 (gamma-aminobutyric acid type A receptor subunit alpha2)
- MAOA (monoamine oxidase A)
- SLC6A4 (solute carrier family 6 member 4)
- GABRG2 (gamma-aminobutyric acid type A receptor subunit gamma2)
- SLC6A3 (solute carrier family 6 member 3)
- GABRA3 (gamma-aminobutyric acid type A receptor subunit alpha3)
- GABRA6 (gamma-aminobutyric acid type A receptor subunit alpha6)
